Cell type: Trophoblast progenitor cells
Species: Mus musculus
Database: PanglaoDB
Organ: Embryo
Germ layer: Zygote

Canonical markers (3):
Isg20, Tfap2c, Foxo4
